Organism: Homo sapiens
Source: Probes & Drugs

Targets (4):
- MC5R (melanocortin 5 receptor): biochemical pActivity 8.8; cellular pActivity 8.13
- MC1R (melanocortin 1 receptor): biochemical pActivity 7.22; cellular pActivity 7.39
- MC4R (melanocortin 4 receptor): biochemical pActivity 7.6; cellular pActivity 8.09
- MC3R (melanocortin 3 receptor): biochemical pActivity 7.25; cellular pActivity 7.0

Compound: Ac-His-DPhe(pI)-Arg-Trp-NH2
